# mRNA 3'-end processing by stem-loop binding and cleavage (GO:0006398)

Organism: Homo sapiens
Source: miEAA, GO Annotations indirect mature

microRNAs (133):
- hsa-miR-1-3p
- hsa-miR-105-5p
- hsa-miR-106a-3p
- hsa-miR-1197
- hsa-miR-124-3p
- hsa-miR-1267
- hsa-miR-1271-3p
- hsa-miR-1273h-5p
- hsa-miR-129-5p
- hsa-miR-1304-3p
- hsa-miR-1306-5p
- hsa-miR-142-3p
- hsa-miR-149-3p
- hsa-miR-15a-5p
- hsa-miR-15b-5p
- hsa-miR-16-5p
- hsa-miR-193a-3p
- hsa-miR-195-5p
- hsa-miR-214-3p
- hsa-miR-24-3p
- hsa-miR-2467-3p
- hsa-miR-26a-5p
- hsa-miR-26b-5p
- hsa-miR-3064-5p
- hsa-miR-30a-5p
- hsa-miR-30b-3p
- hsa-miR-30c-1-3p
- hsa-miR-30c-2-3p
- hsa-miR-3116
- hsa-miR-3122
- hsa-miR-3124-3p
- hsa-miR-3185
- hsa-miR-3191-5p
- hsa-miR-326
- hsa-miR-329-3p
- hsa-miR-330-5p
- hsa-miR-3613-3p
- hsa-miR-3619-5p
- hsa-miR-362-3p
- hsa-miR-3664-5p
- hsa-miR-367-5p
- hsa-miR-3672
- hsa-miR-3680-3p
- hsa-miR-3689a-3p
- hsa-miR-3689b-3p
- hsa-miR-3689c
- hsa-miR-370-3p
- hsa-miR-378a-3p
- hsa-miR-378j
- hsa-miR-383-3p
- hsa-miR-3913-5p
- hsa-miR-3937
- hsa-miR-3942-5p
- hsa-miR-411-5p
- hsa-miR-424-5p
- hsa-miR-4257
- hsa-miR-4284
- hsa-miR-4423-5p
- hsa-miR-4436b-3p
- hsa-miR-4438
- hsa-miR-4480
- hsa-miR-4502
- hsa-miR-450a-1-3p
- hsa-miR-450b-5p
- hsa-miR-4519
- hsa-miR-4524a-3p
- hsa-miR-4639-3p
- hsa-miR-4643
- hsa-miR-4654
- hsa-miR-4703-5p
- hsa-miR-4728-5p
- hsa-miR-4733-5p
- hsa-miR-4764-3p
- hsa-miR-4767
- hsa-miR-4768-5p
- hsa-miR-4769-5p
- hsa-miR-4772-3p
- hsa-miR-4781-5p
- hsa-miR-4782-5p
- hsa-miR-497-5p
- hsa-miR-5008-5p
- hsa-miR-507
- hsa-miR-5089-5p
- hsa-miR-5186
- hsa-miR-518c-5p
- hsa-miR-545-3p
- hsa-miR-548at-5p
- hsa-miR-548e-5p
- hsa-miR-548p
- hsa-miR-550a-3-5p
- hsa-miR-550a-5p
- hsa-miR-557
- hsa-miR-5693
- hsa-miR-5706
- hsa-miR-6081
- hsa-miR-6134
- hsa-miR-6165
- hsa-miR-6501-5p
- hsa-miR-6504-5p
- hsa-miR-6513-5p
- hsa-miR-660-3p
- hsa-miR-661
- hsa-miR-6715b-3p
- hsa-miR-6764-3p
- hsa-miR-6779-5p
- hsa-miR-6780a-5p
- hsa-miR-6785-5p
- hsa-miR-6788-5p
- hsa-miR-6794-3p
- hsa-miR-6799-5p
- hsa-miR-6807-5p
- hsa-miR-6817-3p
- hsa-miR-6824-3p
- hsa-miR-6838-5p
- hsa-miR-6839-5p
- hsa-miR-6864-3p
- hsa-miR-6883-5p
- hsa-miR-6890-3p
- hsa-miR-6893-3p
- hsa-miR-708-5p
- hsa-miR-7106-5p
- hsa-miR-7151-3p
- hsa-miR-744-3p
- hsa-miR-761
- hsa-miR-7853-5p
- hsa-miR-7977
- hsa-miR-8055
- hsa-miR-8064
- hsa-miR-8485
- hsa-miR-873-5p
- hsa-miR-877-3p
- hsa-miR-887-5p
- hsa-miR-98-5p
